Organism: Macaca mulatta
Source: Gene Ontology annotations
Aspect: molecular function
Evidence codes: IBA biological aspect of ancestor; IEA electronic annotation

Genes annotated directly (2):
- MAP7D2 (MAP7 domain containing 2): enables, IBA; IEA
- CERS5 (ceramide synthase 5): enables, IEA

Genes annotated directly: enables, IBA (5):
- MAP2
- MAP4
- MAP7
- MAP7D1 (MAP7 domain containing 1)
- MAP7D3 (MAP7 domain containing 3)

GO term: microtubule stabilizing activity
A protein-containing complex stabilizing activity that prevents dissociation of microtubules.
Identifier: GO:0140778
Parent terms: is a protein-containing complex stabilizing activity
